microRNA set: MRPS17
Species: Homo sapiens
Database: miEAA, miRTarBase mature

microRNAs (22):
- hsa-miR-6742-3p
- hsa-miR-6776-5p
- hsa-miR-4797-5p
- hsa-miR-759
- hsa-miR-4251
- hsa-miR-5186
- hsa-miR-6720-5p
- hsa-miR-5586-3p
- hsa-miR-4653-5p
- hsa-miR-6512-3p
- hsa-miR-6761-5p
- hsa-miR-3921
- hsa-miR-4329
- hsa-miR-661
- hsa-miR-1262
- hsa-miR-4714-5p
- hsa-miR-383-3p
- hsa-miR-6849-3p
- hsa-miR-6736-5p
- hsa-miR-542-3p
- hsa-miR-4701-3p
- hsa-miR-7977
